GO Biological Process Annotations 2015
Organism: Homo sapiens
Source: Harmonizome

ALDH1A3, ASCL1, DLX5 (olfactory pit development; The biological process whose specific outcome is the progression of the olfactory pit from an initial condition to its mature state. This process begins with the formation of the olfactory pit, which is an indentation of the olfactory placode, and ends when the pits hollows out to form the nasopharynx. (Gene Ontology, GO_0060166))
AXIN1, EPHA2 (axial mesoderm formation; The process that gives rise to the axial mesoderm. This process pertains to the initial formation of the structure from unspecified parts. (Gene Ontology, GO_0048320))
EIF6, NMD3, RAN, RPS15, SDAD1, XPO1 (ribosomal subunit export from nucleus; The directed movement of a ribosomal subunit from the nucleus into the cytoplasm. (Gene Ontology, GO_0000054))
ADA, MAPDA, ADA2, HPRT1, PRPS1, PRTFDC1 (hypoxanthine metabolic process; The chemical reactions and pathways involving hypoxanthine, 6-hydroxy purine, an intermediate in the degradation of adenylate. Its ribonucleoside is known as inosine and its ribonucleotide as inosinate. (Gene Ontology, GO_0046100))
MRPL18, PNPT1, RPSA, TSC1, TST (rrna transport; The directed movement of rRNA, ribosomal ribonucleic acid, into, out of or within a cell, or between cells, by means of some agent such as a transporter or pore. (Gene Ontology, GO_0051029))
AR, NOX1, S100A9, TGFB2 (regulation of integrin biosynthetic process; Any process that modulates the frequency, rate or extent of the chemical reactions and pathways resulting in the formation of integrins. (Gene Ontology, GO_0045113))
ARFGEF1, ARFGEF2 (endomembrane system organization; A process that is carried out at the cellular level which results in the assembly, arrangement of constituent parts, or disassembly of the endomembrane system. (Gene Ontology, GO_0010256))
AP3D1, SYP (synaptic vesicle membrane organization; A process that is carried out at the cellular level which results in the assembly, arrangement of constituent parts, or disassembly of the membrane surrounding a synaptic vesicle. (Gene Ontology, GO_0048499))
MPST, TST (cyanate metabolic process; The chemical reactions and pathways involving cyanate, NCO-, the anion of cyanic acid. (Gene Ontology, GO_0009439))
LILRB1, LTF (negative regulation of osteoclast development; Any process that stops, prevents or reduces the frequency, rate or extent of osteoclast development. (Gene Ontology, GO_2001205))
POPDC1, POPDC2, TBX3 (sinoatrial node cell development; The process whose specific outcome is the progression of a sinoatrial (SA) node cell over time, from its formation to the mature state. SA node cells are pacemaker cells that are found in the sinoatrial node. (Gene Ontology, GO_0060931))
AHI1 (cloaca development; The process whose specific outcome is the progression of the cloaca over time, from it's formation to the mature structure. The cloaca is the common chamber into which intestinal, genital and urinary canals open in vertebrates. (Gene Ontology, GO_0035844))
PKD2 (renal cortex development; The process whose specific outcome is the progression of the renal cortex over time, from its formation to the mature structure. The renal cortex is the outer region of the kidney. (Gene Ontology, GO_0072055))
FCER1G, P2RX1, SYK (serotonin secretion by platelet; The regulated release of serotonin by a platelet or group of platelets. (Gene Ontology, GO_0002554))
RAB7A (epidermal growth factor catabolic process; The chemical reactions and pathways resulting in the breakdown of epidermal growth factor (EGF), following internalization of the receptor-bound ligand into the signal-receiving cell. Full breakdown of epidermal growth factor results in a ligand that is unable to bind and activate its receptor. (Gene Ontology, GO_0007174))
FBXO45 (synapse assembly involved in innervation; The assembly of a synapse within a target tissue in which a nerve is invading. (Gene Ontology, GO_0060386))
CYP4F11, CYP4F2, UBIAD1 (menaquinone metabolic process; The chemical reactions and pathways involving any of the menaquinones, quinone-derived compounds synthesized by intestinal bacteria. Structurally, menaquinones consist of a methylated naphthoquinone ring structure and side chains composed of a variable number of unsaturated isoprenoid residues. Menaquinones have vitamin K activity and are known as vitamin K2. (Gene Ontology, GO_0009233))
WNT7B (outer medullary collecting duct development; The process whose specific outcome is the progression of the outer medullary collecting duct over time, from its formation to the mature structure. The outer medullary collecting duct is the portion of the collecting duct that lies in the renal outer medulla. (Gene Ontology, GO_0072060))
EN1, FGF8, LRP6 (midbrain-hindbrain boundary development; The process whose specific outcome is the progression of the midbrain-hindbrain boundary over time, from its formation to the mature structure. The midbrain-hindbrain domain of the embryonic brain is comprised of the mesencephalic vesicle and the first rhombencephalic vesicle at early somitogenesis stages. (Gene Ontology, GO_0030917))
PDGFA (embryonic lung development; The process occurring during the embryonic phase whose specific outcome is the progression of the lung over time, from its formation to the mature structure. (Gene Ontology, GO_1990401))
TARDBP (nuclear inner membrane organization; A process that is carried out at the cellular level which results in the assembly, arrangement of constituent parts, or disassembly of the nuclear inner membrane. (Gene Ontology, GO_0071765))
PTK2, ROBO2, SLIT1, WNT5A (negative regulation of synapse assembly; Any process that stops, prevents, or reduces the frequency, rate or extent of synapse assembly, the aggregation, arrangement and bonding together of a set of components to form a synapse. (Gene Ontology, GO_0051964))
KIRREL3, NFIB (trigeminal sensory nucleus development; The process whose specific outcome is the progression of the trigeminal sensory nucleus over time, from its formation to the mature structure. (Gene Ontology, GO_0021730))
ACHE, COLQ (acetylcholine catabolic process; The chemical reactions and pathways resulting in the breakdown of acetylcholine, the acetic acid ester of the organic base choline. (Gene Ontology, GO_0006581))
CDK9 (regulation of mrna binding; Any process that modulates the frequency, rate or extent of mRNA binding. (Gene Ontology, GO_1902415))
CHIA (cell wall chitin metabolic process; The chemical reactions and pathways involving cell wall chitin, a linear polysaccharide consisting of beta-(1->4)-linked N-acetyl-D-glucosamine residues, found in the walls of cells. (Gene Ontology, GO_0006037))
PAXIP1 (chorion development; The biological process whose specific outcome is the progression of a chorion from an initial condition to its mature state. This process begins with the formation of the structure and ends with the mature structure. The chorion is an extraembryonic membrane. (Gene Ontology, GO_0060717))
GUK1 (dgmp metabolic process; The chemical reactions and pathways involving dGMP, deoxyguanosine monophosphate (2'-deoxyguanosine 5'-phosphate). (Gene Ontology, GO_0046054))
ALDH7A1, BCHE, CHDH, CHKA, DMGDH, ENPP6 (choline metabolic process; The chemical reactions and pathways involving choline (2-hydroxyethyltrimethylammonium), an amino alcohol that occurs widely in living organisms as a constituent of certain types of phospholipids and in the neurotransmitter acetylcholine. (Gene Ontology, GO_0019695))
FZD7 (negative regulation of ectoderm development; Any process that stops, prevents or reduces the frequency, rate or extent of ectoderm development. (Gene Ontology, GO_2000384))
